# HT-1197

Organism: Homo sapiens
Source: Harmonizome dataset COSMIC Cell Line Gene Mutation Profiles
Set type: cell line
Association: gene-cell line associations by mutation of gene in cell line
Measurement: gene mutation by data aggregation

Genes (315):
TDRD9 STIM1 NLK RPA3 ANKRD30A NDST4 ALPK1 GRK2 ZNF107 DSCAML1 MXRA5 RBM12 NAXE CADPS MEX3B ZNF439 SIX1 CCDC27 BCAT2 PRICKLE2 HTR4 TLE2 APH1A JMY TACR1
RNF34 LIPM GRAMD4 CASKIN1 PEX13 RMND1 MATR3 PLCH2 RNASEH1 POLR1A ATP10A CBY2 MGAM NPSR1 PCDHB10 BLTP1 PIK3CA NRAS EPX DNAH6 HIRA BMI1 SNRPG PDCD6IP TRIP11
SHISA3 TAS2R10 MADD RXRA SPAG16 ABCA13 TOGARAM1 TRPV4 LRP6 ZNF606 FHAD1 RASSF6 ADAM28 GRHL1 KDM3A VPS13B SMTNL2 PLXNA1 TFCP2L1 COL19A1 SNCB HCLS1 CD1E KRT74 RBM12B
EARS2 CCT3 MBOAT1 STAB1 ZMIZ1 KCNC4 RIPK2 IL20RA PARP2 KIF16B RARA GPCPD1 RFC2 LBX2 FRG2C TACC2 MUC16 SPARC ATG2A EDC4 KIAA1671 GRIN3A COL11A2 ZNF292 SCG5
CDH10 CRIPAK IFNK COL14A1 MPHOSPH9 PCDHGA11 LAMP3 TIMP4 MYH2 SERPINB9 ZNF592 THOC2 PPP2R1A IRX4 CCDC141 OS9 SYT10 RYR2 XPR1 HK2 RETREG1 RASGRP4 MAST2 PSMC3IP FOXRED1
ZSCAN29 FOXS1 EIF4B NPDC1 NLRP5 CTNND2 PRX EXPH5 FASTKD1 LYPLA1 DMBT1 ROBO1 DOCK11 RPL19 COL6A6 TMEM42 DDX41 ZNF321P PAK6 KDM4A SI PDCD6 MASP1 KASH5 COBLL1
SIRPB2 SUPT6H SRPX LSM14B ACTN4 ARFGEF2 MAP3K19 NADK MYO5B ISL2 ACOX3 CLCA1 UNC79 TRIML2 DNAH3 CCDC63 NQO2 MACF1 ZNF608 MNX1 SPG11 HIVEP2 STON1 SASS6 MAML2
ANKRD26 ZNF658 EPHB4 ADGRL3 KCNH6 UTRN XRN1 GRPEL2 SSX1 KCMF1 INTS1 UBE2NL TRIP10 NECTIN4 ZNF841 JMJD1C ANK2 ABCA3 FZD4 ZXDC RRBP1 NEB OLA1 LAMB4 MGAT4C
TIAM2 ACSM2A MYO9A SLC34A3 FRAS1 TSPOAP1 ADAM29 HSPA6 PKP4 CLMN F3 AK9 CDH17 SURF1 POLG ATP1A1-AS1 E2F2 ROS1 USP31 HNRNPUL2 PSMB11 PXMP2 RGL1 PCDHA10 ADAM33
KRTAP10-10 LILRB5 TAOK1 TPCN2 NUP133 PAK5 ABHD10 APLP2 MAST4 TPSD1 CHRM5 LY9 CNOT6L YBX3 SMARCC2 FTL TBX20 KCTD21 EPN1 BCL10 CEP104 GANAB NGFR RIN1 PSMA8
TRDN SLC44A5 KANSL3 RPS4X RASAL3 CNTN1 PCNT RABEP2 CAD EPHB3 ZP3 FLYWCH1 MAP4K3 DPP6 THRAP3 ATP13A1 NPVF VPS13C MUC12 CLDN24 RARS1 HAND1 PATE2 CHRNA9 RNF150
FANCM DDX51 TAF1A RAB11FIP2 ZNF700 NOBOX AMPH SPATA13 NPC1 MAP4 ARID1A ZNF286A RBMXL3 OOEP CLRN2 TNFRSF21 JMJD4 CCDC14 ADAMTS9 TREML2 BOD1L1 CLIC4 KIDINS220 AGPAT3 ELF3
SNX9 LTV1 NR2F6 MYOF ZFTRAF1 GNB2 CPED1 NRN1 TRIM49 AMIGO3 MRPL47 CREB3L2 CRYAB SERBP1 OLFML2A
